GO term: septin ring organization
Species: Drosophila melanogaster
Database: Gene Ontology annotations
Description: Control of the formation, spatial distribution, and breakdown of the septin ring.
Identifier: GO:0031106
Synonyms: septin ring organisation
Parent terms: is a septin cytoskeleton organization
Aspect: biological process
Evidence codes: IBA biological aspect of ancestor; IMP mutant phenotype

Genes annotated directly (2):
- scra (scraps): involved in, IMP PMID:15930114; IMP PMID:20237160; IBA
- CG30183 (uncharacterized protein): involved in, IBA
